intracellular receptor signaling pathway
Caenorhabditis elegans, Gene Ontology annotations

The series of molecular signals initiated by a ligand binding to a receptor located within a cell.

Identifier: GO:0030522
Synonyms: intracellular receptor mediated signaling pathway; intracellular receptor-mediated signaling pathway; intracellular receptor-mediated signalling pathway
Parent terms: is a intracellular signal transduction
Child terms with annotated genes: blue light signaling pathway (1); nuclear receptor-mediated signaling pathway (2)
Aspect: biological process
Evidence codes: IBA biological aspect of ancestor; IDA direct assay; IEA electronic annotation; TAS traceable author statement

Genes annotated directly (3):
- aha-1 (Aryl hydrocarbon receptor nuclear translocator homolog): involved in, TAS PMID:9501178
- nhr-176 (Nuclear hormone receptor family nhr-176): involved in, IDA PMID:25406993
- ahr-1 (Aryl hydrocarbon receptor protein 1): involved in, TAS PMID:9501178

Genes annotated directly: involved in, IBA (8):
- nhr-85 (Nuclear hormone receptor family member nhr-85)
- nhr-8 (Nuclear hormone receptor family member nhr-8)
- nhr-7 (Nuclear hormone receptor family member nhr-7)
- sex-1 (Steroid hormone receptor family member cnr14)
- daf-12 (Nuclear hormone receptor HR3;Nuclear hormone receptor family member daf-12)
- nhr-2 (Nuclear hormone receptor family member nhr-2)
- nhr-48 (Nuclear hormone receptor family member nhr-48;Nuclear receptor domain-containing protein)
- unc-55 (Nuclear hormone receptor unc-55)

Genes annotated directly: involved in, IEA (54):
nhr-69, nhr-14, nhr-116, nhr-118, nhr-141, nhr-207, nhr-152, nhr-47, nhr-229, nhr-153, nhr-10, nhr-136, nhr-208, nhr-25, nhr-204, nhr-41, nhr-17, nhr-40, nhr-209, nhr-148, nhr-120, nhr-129, nhr-168, nhr-236, nhr-91,
nhr-111, nhr-64, nhr-154, nhr-147, nhr-68, nhr-173, nhr-114, nhr-221, nhr-277, nhr-137, nhr-1, nhr-93, nhr-100, nhr-149, nhr-23, fax-1, odr-7, nhr-38, nhr-43, nhr-35, nhr-60, nhr-206, nhr-49, nhr-239, nhr-258,
nhr-36, nhr-101, nhr-67, nhr-76

Further genes annotated to more specific terms (2):
- T26E3.4 (RWD domain-containing protein)
- lite-1 (High-energy light unresponsive protein 1)
